Organism: Canis lupus familiaris
Source: Gene Ontology annotations
Aspect: biological process
Evidence codes: IEA electronic annotation

Genes annotated directly: involved in, IEA (6):
CACNA1A CALCR CHRNA7 MMP2 MMP9 PRNP

Further genes annotated to more specific terms (14):
- ADRB2 (adrenoceptor beta 2)
- CACNA2D1 (calcium voltage-gated channel auxiliary subunit alpha2delta 1)
- CD36 (CD36 molecule)
- EPHA4 (EPH receptor A4)
- FPR2 (formyl peptide receptor 2)
- GJA1 (gap junction protein alpha 1)
- GRM5 (glutamate metabotropic receptor 5)
- ITGA4 (integrin subunit alpha 4)
- LGMN (legumain)
- NGFR (nerve growth factor receptor)
- PSEN1 (presenilin 1)
- SYK (spleen associated tyrosine kinase)
- TLR4 (toll like receptor 4)
- TREM2 (triggering receptor expressed on myeloid cells 2)

GO term: response to amyloid-beta
Any process that results in a change in state or activity of a cell or an organism (in terms of movement, secretion, enzyme production, gene expression, etc.) as a result of a amyloid-beta stimulus.
Identifier: GO:1904645
Synonyms: response to beta-amyloid
Parent terms: is a response to nitrogen compound; is a response to oxygen-containing compound
Child terms with annotated genes: cellular response to amyloid-beta (16)
